Xylella fastidiosa M23: curated Gene Ontology annotations
Source: UniProt-GOA
Evidence codes: ISS sequence or structural similarity

glycerol metabolic process (biological process, GO:0006071)
- glpK (Glycerol kinase): involved in, ISS

glycerol kinase activity (molecular function, GO:0004370)
- glpK: enables, ISS
